Organism: Homo sapiens
Source: Enrichr library Jensen COMPARTMENTS
Set type: proteins located in a subcellular compartment
Resource: http://compartments.jensenlab.org/

Genes (10):
CD1A, SCN8A, TREH, TPSAB1, HK1, CLIC1, MPG, HTT, UGP2, RPL12

Gene set: alpha,alpha-trehalose-phosphate synthase complex (UDP-forming)
